Organism: Homo sapiens
Source: Harmonizome dataset Pathway Commons Protein-Protein Interactions
Set type: interacting protein
Association: protein-protein associations from low-throughput or high-throughput protein-protein interaction data
Measurement: association by data aggregation

Genes (167):
IGHG3, KITLG, PDGFA, FCER1G, GNB5, CBL, IGKV4-1, AKT3, GAB1, KIT, GNG12, FGF17, FGF2, CD80, AKT2, CD28, FGF9, B2M, PDPK1, AKT1, MS4A2, SH2D2A, VAV1, FGF4, PDGFRA,
ITK, IRS2, FGF1, BLNK, HBEGF, GNG3, IGLC6, LAT, PIK3AP1, EGFR, FGF8, IGHG4, NCKAP1, GNB2, FGFR3, PLCG1, BLK, PIK3R3, SYK, ERBB2, IGLC1, GNGT1, WASF3, HSP90AA1, FGF3,
CYFIP2, TYROBP, FGFR4, VAV2, GNG13, BTK, LCK, RAC1, GNG4, FCGR2A, BRK1, GNG5, KLRC2, CNTRL, CDC37, PTPN11, FGF16, PIP5K1A, GNG10, GNB4, IGLC2, GRAP2, FGF19, EREG, EGF,
FCGR3A, LCP2, AXL, WASF1, IGLC3, RHOA, ERBB3, PIK3CG, LYN, NRG4, SHC1, YES1, PIP5K1C, PIK3R6, CD86, FGFR1, IRS1, UBQLN4, NRG1, PIK3CB, GNG11, MYO18A, GNG2, FGFR2, ERBB4,
GNB1, TRIM24, PDGFRB, IGHE, GNG8, ZMYM2, CEP43, ABI2, KLRD1, FCER1A, CPSF6, PDGFB, IGKC, LRRFIP1, BCR, KLRK1, FYN, PIP5K1B, FGF10, FGF6, FCGR1A, PIK3CA, FGF18, TRAT1, CD19,
FRS2, BAIAP2, KDR, NRG2, FGF23, GNG7, ABI1, CD3G, PIK3R1, IGHG1, IGHG2, SRC, BTC, PIK3R5, IGKV1-5, FGF7, GRB2, FGR, CUX1, UBC, PIK3CD, PLCG2, GNB3, TEC, SOS1,
HCK, TREM2, TXK, KL, HLA-E, WASF2, FGF22, CD247, FGFR1OP2, KLB, VAV3, GNGT2, NRG3, VEGFA, PIK3R2, FGF5, FGF20

Set: LAT2
linker for activation of T cells family, member 2. This gene is one of the contiguous genes at 7q11.23 commonly deleted in Williams syndrome, a multisystem developmental disorder. This gene consists of at least 14 exons, and its alternative splicing generates 3 transcript variants, all encoding the same protein. [provided by RefSeq, Jul 2008] (NCBI Entrez Gene Database, 7462)
Link: http://www.ncbi.nlm.nih.gov/gene/7462
